Organism: Homo sapiens
Source: miEAA, miRTarBase mature

microRNAs (128):
hsa-let-7a-5p hsa-let-7b-5p hsa-let-7c-5p hsa-let-7d-5p hsa-let-7e-5p hsa-let-7f-5p hsa-let-7g-5p hsa-let-7i-5p hsa-miR-101-3p hsa-miR-122-3p hsa-miR-1243 hsa-miR-1262 hsa-miR-1277-5p hsa-miR-132-3p hsa-miR-150-5p hsa-miR-16-1-3p hsa-miR-17-5p hsa-miR-186-3p hsa-miR-186-5p hsa-miR-190a-3p hsa-miR-1910-5p hsa-miR-212-3p hsa-miR-223-5p hsa-miR-25-3p hsa-miR-29b-2-5p
hsa-miR-3128 hsa-miR-3143 hsa-miR-3190-5p hsa-miR-32-5p hsa-miR-324-3p hsa-miR-363-3p hsa-miR-367-3p hsa-miR-3689d hsa-miR-3927-3p hsa-miR-3929 hsa-miR-4270 hsa-miR-4282 hsa-miR-4325 hsa-miR-4441 hsa-miR-4451 hsa-miR-4458 hsa-miR-4478 hsa-miR-4494 hsa-miR-4495 hsa-miR-4500 hsa-miR-4537 hsa-miR-455-3p hsa-miR-4649-3p hsa-miR-4684-5p hsa-miR-4701-3p
hsa-miR-4720-5p hsa-miR-4733-3p hsa-miR-4738-3p hsa-miR-4764-5p hsa-miR-4773 hsa-miR-4777-5p hsa-miR-4796-3p hsa-miR-4799-3p hsa-miR-499b-5p hsa-miR-5008-5p hsa-miR-5011-5p hsa-miR-508-5p hsa-miR-5186 hsa-miR-518d-5p hsa-miR-518e-5p hsa-miR-518f-5p hsa-miR-519a-5p hsa-miR-519b-5p hsa-miR-519c-5p hsa-miR-520c-5p hsa-miR-520g-5p hsa-miR-522-5p hsa-miR-523-5p hsa-miR-526a-5p hsa-miR-542-3p
hsa-miR-543 hsa-miR-548ao-5p hsa-miR-548ax hsa-miR-551b-5p hsa-miR-5585-5p hsa-miR-5588-5p hsa-miR-5680 hsa-miR-574-5p hsa-miR-576-3p hsa-miR-582-3p hsa-miR-582-5p hsa-miR-593-3p hsa-miR-6089 hsa-miR-633 hsa-miR-6499-3p hsa-miR-6508-5p hsa-miR-6512-3p hsa-miR-6516-5p hsa-miR-655-5p hsa-miR-661 hsa-miR-665 hsa-miR-6720-5p hsa-miR-6731-5p hsa-miR-6736-5p hsa-miR-6742-3p
hsa-miR-6753-5p hsa-miR-6754-5p hsa-miR-6760-5p hsa-miR-6776-5p hsa-miR-6807-5p hsa-miR-6818-3p hsa-miR-6831-5p hsa-miR-6840-3p hsa-miR-6849-3p hsa-miR-6851-5p hsa-miR-6867-5p hsa-miR-6868-5p hsa-miR-6873-5p hsa-miR-6895-3p hsa-miR-7113-5p hsa-miR-7160-5p hsa-miR-762 hsa-miR-766-3p hsa-miR-7703 hsa-miR-7847-3p hsa-miR-8055 hsa-miR-8067 hsa-miR-8085 hsa-miR-885-3p hsa-miR-92a-3p
hsa-miR-92b-3p hsa-miR-9500 hsa-miR-98-5p

microRNA set: AMD1
